FOXP4 (forkhead box P4)
Homo sapiens, ChEA3 tissue library, lung

Content: genes co-expressed with the factor in samples of this tissue

Co-expressed genes (300):
HID1, BAHCC1, BRPF3, RAB25, FBRSL1, BCL9, SLC25A23, CAMSAP3, BAG6, PATZ1, ZMYM3, SREBF2, DLG3, PRRC2A, LRP5, PRR36, ATXN2L, MMP15, TOX3, RERE, ATN1, PRR12, TRIM24, PBX2, UBQLN4,
PLAGL2, RAI1, MGRN1, NCOR2, NCOA6, GATA6, ZMIZ2, FOXA2, EVPL, MBD6, HNRNPUL2-BSCL2, LEMD1, ZBTB42, ARHGEF19, RGL3, CDC42BPG, LTBP3, VWA1, CREBBP, SEC16A, PPP1R26, MLLT1, REPIN1, PRRC2B, ADGRL1,
SPRED2, CNOT3, ZNF444, NHSL3, VAV2, CDC42EP1, TNRC18, EPCAM, IRF2BP2, PTPRF, GPT2, PIGZ, HNRNPUL2, TMEM94, ARHGEF16, LSM14B, GSE1, RNF44, ZBTB7B, BCAM, FUT9, ZCCHC14, CCDC120, LGR5, CYB561,
POM121, TRAF4, MARK2, SLC29A2, ITPR3, ZNF768, FBRS, SF1, PACSIN2, FGFRL1, ARVCF, PHF2, MTA1, PLEKHA7, PRDM16, SMG7, AGRN, CEP170B, QARS, MUC6, CIC, VPS37C, C9orf152, PCGF2, ZNF664,
LSR, GPRC5C, TRIM8, STARD10, TMEM63B, ESRP2, HCFC1, GNAS, RP5-1187M17.10, APH1A, MEX3A, MARCKSL1, MKNK2, DGCR2, PRSS2, HOOK1, CNOT12, CPSF7, CSNK1D, ZNF512B, AKAP1, GANAB, TSC2, SCRIB, NUMA1,
RUSF1, ESRP1, DVL3, CPSF1, GOLM1, TLE2, SLC44A3, COBL, CDC50B, RBBP8NL, SOX9, RXRB, SLC38A11, POGZ, EPS8L2, CACFD1, KDM5C, ZBTB22, VGLL4, HNRNPD, PRSS8, PHYHIPL, KMT2D, AC138969.4, ARFGEF3,
SLC38A10, PPDPF, MATCAP1, RAB11FIP3, INPPL1, DOT1L, UNC5CL, CHMP4B, SPINT1, VANGL2, MUC1, ZNRF3, UBAP2L, RABL6, PPP1R13B, ARID1A, DVL1, ATP1A1, CANT1, SH3GLB2, NECTIN2, APP, SRCAP, FOXK2, RP11-2C24.9,
SMARCA4, PTPRU, ACVR1B, SPTBN2, CNKSR1, WIZ, PATL1, MAP2K7, SRRM2, PKP4, LMTK3, CDK18, ZNF865, SMARCC1, PPL, RHPN1, PCNX3, SMPDL3B, SNRNP200, MAGEF1, CHD3, UPF1, ANO8, BSPRY, EHMT2,
CHERP, EFNB3, NELFB, SAMD4B, MEN1, PLXNB2, TTC9, ZNF703, EPS8L1, KMT2B, LGALS3BP, UBE2Q1, INTS1, FNBP1L, ADAM15, MAPK13, ILRUN, POM121C, HNRNPA3, ZBTB12, HIP1R, AGAP1, YTHDF1, ATP9A, C1orf226,
CCAR2, MLLT6, MAML1, DDR1, NKX2-1, MED25, ST14, LINGO1, OBSL1, FUS, RCC2, PIK3C2B, RAB40C, SH2B1, CAPN6, ANAPC2, SBK1, RAP1GAP, TCF3, PODXL2, WDTC1, GLIS2, MDC1, ILF3, SCAF1,
SETD1B, MAST2, BAIAP2L1, CABIN1, RPRD2, CLK2, PGAP6, PRSS1, RPL22, CEP131, WDR6, BCL9L, PHF8, PICK1, EEF1G, MDK, EP300, LAMA5, MIDN, MST1R, MAZ, JUP, TPCN1, PDE9A, ARF3,
BRD4, GKN1, TAF4, SCMH1, LGI2, SIM2, CTNND1, SEZ6L2, GRHL2, TFF1, CMTM4, MTSS2, DAB2IP, PPM1H, RING1, ZNF316, RPS11, TJAP1, ATF6B, IGSF9, SBF1, CHD4, PAK6, SETD5, RGP1
